Set: prostate gland
Species: Homo sapiens
Database: Harmonizome dataset TISSUES Experimental Tissue Protein Expression Evidence Scores
Description: A firm partly muscular partly glandular body that is situated about the base of the mammalian male urethra and secretes an alkaline viscid fluid which is a major constituent of the ejaculatory fluid. (BRENDA Tissue and Enzyme Source Ontology, BTO_0001129)
Set type: tissue
Association: protein-tissue associations by integrating evidence from experimental studies
Measurement: association by data aggregation

Genes (1305):
NRIP1, HSPG2, COL12A1, FLNB, FLNC, ITIH1, NKTR, GPI, NHERF4, RPS6KC1, AHNAK2, MYH9, ERGIC1, MSMB, TAGLN, HOXB13, RPL12, ENO1, RPL18A, SAMD4B, XRCC6, FTL, LHPP, ACTN4, SERF2,
LGMN, ADIPOR1, TUBA1B, EDC3, EEF1A1, CALR, RFPL4A, NCOA4, UBA52, HNRNPA1, TPI1, NACA, RPL7A, DOCK9, PPIA, KLK2, KLK3, RPL37A, SH3GLB2, KRT6A, VWA1, RPS27, RPS24, RPS25, RPS20,
RPS21, RPS29, TMSB4X, FASN, OAZ1, EEF1G, RPL8, RPL9, RPL6, RPL4, RPL3, SCD, RPL7, PHGDH, HSPA1A, RACK1, FHL1, FTH1, FLNA, YEATS2, TUBB, B2M, PSAP, TXNIP, SRRM2,
SEMG1, SEMG2, ATP5F1A, LMNA, KRT8, ACADVL, DES, ATP5F1B, KRT19, KRT18, HDLBP, AIDA, PSPC1, ACTB, UBB, UBC, PKM, NONO, HMGB1, TGM4, EIF3L, ANXA2, RPL35A, RIOK3, GATC,
PRDX1, SORD, RHOA, SPDEF, RPL37, RPL31, P4HB, STEAP2, SPON2, MYL6, MYLK, GRN, ATP1A1, VCL, VCP, HSP90B1, GNAS, RPS3A, TMEM214, TPM3, GAPDH, RDH11, TACC2, RPL38, RPL39,
RPL34, RPL35, RPL32, RPL30, ATF4, RPL23A, BSG, AMD1, MEA1, POC5, CCT3, RPL27A, PGAM1, HMGA1, RPL13A, RPLP2, RPLP1, RPLP0, TMEM266, SLC25A3, FOXA1, H1-10, ACTG1, ACTG2, RPS15A,
QARS, SACK1H, NPM1, SERP1, RPL41, CSRP1, ABCC4, LDHA, CFL1, NDRG1, RPL36A, SPDYE3, EEF2, RPS13, RPS12, RPS11, RPS10, RPS17, RPS16, RPS15, RPS14, RPS19, RPS18, EIF4A1, CLDN4,
MRFAP1, DHCR24, PAK4, SMARCA5, COL6A3, CKB, HSP90AB1, SUMO2, ACP3, RPL14, RPL15, RPL17, RPL10, RPL11, RPL13, RPL18, RPL19, MYH10, MYH11, FAU, PABPC1, SRP9, NUCB1, LTF, RPS27A,
LAMA3, LAMA5, HSP90AA1, HSPA8, DMAC2, RPS4X, SLC25A6, RPS7, RPS6, RPS5, RPS3, RPS2, RPS9, RPS8, RPSA, RPL29, RPL28, RPL24, RPL27, RPL26, RPL21, RPL23, RPL22, TMPRSS2, CCNL2,
MCRIP2, ACTA2, MGAT4B, TPT1, APLP2, RPL10A, ALDOA, ATRN, ITGA3, CALM2, CALM3, MYDGF, PSMB4, ODC1, GHITM, MAP1B, WNT2, LAMB2, MGA, JPT2, NUCKS1, XRCC5, SERPINB6, HLA-B, ACTN1,
GDI1, FECH, TUBA1C, DHX29, TLE5, YBX1, HSPD1, CTSB, UBA1, ACOT13, CACTIN-AS1, CHCHD2, SIGLEC14, SYNPO2, YWHAQ, YWHAB, RPSA2, PPIF, SLC4A4, PLCL2, RAN, MAP3K20, PRR35, HLA-DQA1, XBP1,
RELA, GLO1, CATIP, WBP2, COL6A2, GPN1, DDX24, ZCCHC17, DST, CHERP, FOS, EFHD2, SERPINA3, ANP32B, RPS26, RPS23, RPS28, TMBIM6, TMBIM1, DRD4, COX6A1, SSR2, SSR4, HM13, PGK1,
OS9, TMED4, TMED2, HNRNPK, HNRNPC, EEF1D, RPL5, TMEM69, PTGES3, DNAJC19, EDF1, NUP214, NUP210, ECH1, LAPTM4A, BSCL2, EHF, PRKCSH, PI4KAP2, HDHD5, CTNNA1, PTTG1IP, GRINA, CLIC1, ANKLE2,
OGDH, H3-3B, H3-3A, CSNK1A1, LDLR, FOXH1, KRT7, KRT5, SPTBN1, CHMP2B, H2AZ1, UBE2D3, FBXO31, MBOAT2, NHERF1, KRT14, FUS, IGHV1-69, HSPB1, PEDS1, TMEM59, ACLY, CD177, PMEPA1, TMSB10,
TRIM28, NAP1L1, ABHD2, PTPA, ARPC4, SKP1, AHCY, DDX5, HLA-C, FADS2, NPAS2, DAZAP2, ATP6V0C, ASAH1, EIF3D, ARL6IP5, LY6G5B, UQCRH, UQCRB, BTF3, PSMA7, SDHD, TGM2, EIF3I, EIF3B,
EIF3E, PYGB, PFN1, AMACR, CALD1, RAB7A, UROD, SPINT2, EEF1B2, DBI, PRDX6, PRDX3, PRDX2, FXYD3, HIGD1A, CTTN, DHRS7, TMED10, TOMM20, NUMA1, CNDP2, FOLH1, EXOC5, NR4A1, PHB1,
GABARAP, MYL9, SURF4, ATP5MC2, RETREG1, UTRN, MYO1C, ZFAND3, CAP1, TSFM, H2BC21, SLC44A4, C1S, GPR107, EIF1, COPZ1, TRIM41, HMGN2, NISCH, CD63, SREBF1, TPM2, TPM1, CCT6A, CANT1,
PERP, SLC3A2, EIF4G2, EIF4G1, RPL36, PLPP3, PLPP1, DRP2, HERPUD1, TSC22D1, TSC22D3, TSC22D2, COXFA4, EIF6, MARCKSL1, RBM6, RBM3, RBMX, FBLN1, LITAF, CCT7, CCT5, UBE2V2, IMP3, MLEC,
EIF5A, IL17RC, MT-ATP8, PSMC3, NME4, SQSTM1, EPC1, AZGP1, ZNF816, RRAS, NIBAN2, RNPS1, DYNC1H1, PZP, LAMC1, MDH2, AKT1, BOLA2B, CAPNS1, TM4SF1, KPNB1, HUWE1, SON, PDIA3, CD164,
DNASE1L3, TXNDC5, NEK10, DDB1, CLU, ZNF207, IDH1, IFITM3, AKAP12, IMPDH2, JAG1, ADAMTS1, BCAR1, CD99, CD9, RPL22L1, ZNF281, LDHB, RNF10, COX4I1, UQCRC2, TARP, PSMA6, SRSF3, SRSF2,
NUCLEOLIN, SHC1, SMPDL3A, CLTC, NKX3-1, SNRPN, SNRPB, ATP6AP1, RAB43, COX7B, COX7C, EIF4A2, C5orf58, LTBP1, MBD3, MLPH, COX6B1, IRF7, PARK7, VIM, AP2M1, DAP, CSDE1, HMCN2, ARF1,
ARF4, MFSD2A, GKAP1, ANXA11, ANKHD1, MIR1244-1, CYB561, MORF4L2, SAT1, ECI2, GDF15, PPP2R1A, SLC45A3, A2M, HNRNPA2B1, PCBP2, PCBP1, C1QL3, HEBP2, C19orf48P, SPARCL1, MYOF, MYO6, TAGLN2, GSN,
CYB5A, RSL24D1, RMND5B, PPP1CB, DDX17, HSD11B1L, CYCS, ANAPC16, LAMA4, MAGI1, TSPAN1, SCP2, HSPA5, HNRNPDL, RPN1, RPN2, ACSL3, NEURL1, GOT2, PEA15, GNRHR2, TBC1D3P2, GPX4, ROPN1B, YIPF2,
LRRC75A, USP1, SNHG32, ITGA1, CRTAP, MAGT1, ERGIC3, CALM1, CAMKK2, RPL36AL, CHMP5, ENTPD6, LRRC26, LPCAT3, LPCAT1, LOC400590, SEC61A1, BTG2, BTG1, PSMB5, PSMB1, VPS13C, SELENOF, MB, SLC17A5,
PPP3CA, MTCH1, NBL1, SORBS2, FBXO15, ILF3, ILF2, PPT1, ADAM15, MGP, TNNT1, KRT32, KRT36, TIMP1, ACACA, PLA2G2A, BACC1, SPATA17, HLA-A, BEX3, RAB6B, GDI2, HGSNAT, LMAN1L, MPC2,
AZIN1, SNRPD2, TPD52L2, APEH, TUBA1A, NPLOC4, EXOSC10, MOB4, EEF1A2, DCXR, NFYC, CCNI2, DCN, TCAP, RGS9, CD24, STIP1, CDIPT, NCOA1, POTEM, NID2, NID1, CTSH, CTSD, CTSF,
IP6K2, SYNGR2, RHBDD2, CNBP, YWHAE, SCNN1A, RUSC1, PPIB, RRM1, TF, RWDD2B, DCTN2, RPS4Y1, ITGB1, RNASEH2C, HNRNPR, HNRNPL, GOLGB1, ITGA11, HERC2, IFNB1, MAP7, PDHB, EXOC3-AS1, AARS1,
UBTF, KLK4, COPS5, FDFT1, IGF1, DYNLL1, EGR1, COL1A2, WAPL, COL6A1, WBP1, MORF4, MRPL12, DNPEP, EMILIN1, BAP1, MAPK1IP1L, CAPZA1, AP2B1, SEC14L2, COMT, SOD1, FOXRED2, LMOD1, COX6C,
NUPR1, KRI1, RIC8A, PREB, SNAPC2, KIF3B, KIAA2013, WDR6, HSD17B4, PEBP1, CBX3, SNURF, SSR1, CHURC1, ARG2, TMED3, HNRNPU, TMED9, HNRNPM, HNRNPF, CD59, GTF3C5, GARS1, EEA1, EWSR1,
SERINC1, ST6GAL1, OAZ2, OAZ3, ADAM9, ACO2, ITM2C, ITM2A, C5orf24, ITM2B, MTREX, EPRS1, NOP53, PCP4, UBE3A, HSPA1B, ESYT1, AQP3, POM121, S100A11, S100A16, GRK5, KLHL5, UBL5, MT2A,
PSMD1, PSMD3, PSMD2, COPS7B, HDAC2, ATP2C1, RSL1D1, UBE2L3, ZC3H18, DHX9, PNN, SYPL1, APP, IGFBP7, IGFBP4, IGFBP5, RRP7A, BRD2, PRKACB, MYF5, MYF6, MYOD1, LRRC41, MATN2, MACROH2A1,
H2AJ, GRK2, MBOAT7, RBIS, ZNG1A, HP, LMNB2, MRPS21, JMJD4, NIPSNAP2, ATP5ME, ME2, CPE, KRT17, KRT13, NBPF1, TMEM259, TM9SF3, TM9SF2, ACAA1, NDUFA13, HSF1, PDCD4, ARFGEF2, ARFGEF3,
KARS1, MGST1, LSS, ACTR1A, PRPF8, QSOX1, AGRN, RUFY3, AGR2, PPDPF, MYL12B, MYL12A, CANX, TWF1, FAM120A, PTGDS, MME, ALOX15B, ENDOD1, SEC11C, USP22, ERP29, ADIRF, MAEA, TIMP2,
IPO5, FADS1, CMPK1, PLOD1, RAD21, JPH4, SMG5, ATP5MF, MT1A, NAE1, USP34, JUN, SMOX, FSTL1, TMX3, TMX2, APRT, OGA, H3-4, MXD4, ATP6V0B, LAMP2, LAMP1, PARP1, EPN3,
EIF3C, CD81, PTBP1, REEP3, ARL6IP1, SEC31A, SYTL1, FAM182B, TKT, IPPK, NDFIP1, EVC, UQCRQ, PSMA1, PSMA4, EIF3CL, UBR4, CCNC, CCNI, UAP1, GSTP1, CAPZB, TOMM7, EIF3H, EIF3A,
EIF3F, DNAJB1, SAE1, TMSB15A, ANXA5, ANXA7, ANXA6, PGM5, PGM1, PPP1R12B, BCAP31, VPS35, PXN, NEDD4L, BANF1, CAMK2N1, HYOU1, ETF1, GNB1, GNB2, NPEPPS, HNRNPH1, DCAF11, SLC35E1, KLHL21,
EI24, GALNT2, PSEN2, ZFP36, SELENBP1, POFUT1, SNX17, SMTN, TMEM87A, NEFH, SPINT1, MMADHC, APOA5, SPARC, CIRBP, RUSF1, CD38, CEBPD, RHOC, RHOB, HSPE1, ECHS1, ENG, SET, FARSA,
TLN1, ZNF563, TOP2B, SNRNP70, NPY, VEGFA, EMC8, FLOT1, FLOT2, ANKH, CENPN, NET1, BOLA2, NDUFB8, NDUFB4, RBM39, RBM38, C12orf43, SLC22A3, RXRA, MRM2, TPP1, MYL2, MYL1, ASNS,
MAP2K2, ATP5MC3, GMPR2, SNF8, TCEAL4, ATP2A2, FBXL18, GPT2, HMG20B, DPYSL3, RAC1, LGALS1, TRNT1, CHD3, TTC3, TTC8, ZFP36L1, ZFP36L2, ADH5, ACAT2, HLA-DRB1, DDX28, STOML2, PTCD3, C1R,
ACTR3, GDE1, TMEM123, S100A6, TCFL5, LUM, STX5, SMS, MAGED1, MAGED2, PFDN5, DDOST, HMGN1, CHL1, MDM2, ROMO1, CSNK1D, G6PD, SMIM7, SERPINF1, GANAB, RGPD4, RAB2A, CD74, PPP2R3C,
NQO1, SHISA5, TPM4, TMEM79, CD151, SDF4, SLC2A11, SARS1, TRA2B, RGL2, DCTD, NDUFA5, NDUFA2, NDUFA1, CSE1L, SLC39A1, SLC39A6, SCAF8, HEXB, ALYREF, VAMP8, TGFBI, WASF2, YWHAZ, PLXNB1,
SIRT2, CCT8, CCT4, TIMELESS, SEC61B, SELENOW, CNN1, CNN2, COPRS, APEX1, LRPPRC, FDPS, HEXIM1, DRAP1, ZNF44, PNISR, AP3D1, CDC42, EPHX2, KTN1, HECTD1, HIF1A, PEX19, FASTKD4, CCN2,
HADHA, AFAP1, EDEM2, SAP30L, MATR3, ATG10, MCM7, MCM5, PDZD9, WTAP, PACS1, PPP1R10, NIBAN1, MYBPC1, CCNB1, TPD52, KRT28, KRT26, KRT27, KRT24, KRT25, SRP14, SRP19, IRAK1, SMARCD2,
SERPINE2, PDLIM5, PDLIM7, MCCC2, C11orf58, RTN4, RTN3, RAMAC, RAB18, RAB14, RAB1B, SEC23B, SLMAP, NECTIN2, SYDE2, GLUD1, PDIA6, PDIA4, PDIA2, C1orf116, WHRN, PRMT1, PRMT5, GCDH, PRICKLE2,
PLIN4, ARPC1A, MLXIP, JUNB, ATP5MJ, GNL3, MTDH, CHAMP1, LMAN2, SNORA29, IDH2, ATP11B, ATP11A, PAICS, KEAP1, SLC6A8, SEPTIN7, SEPTIN2, YARS1, ALDH4A1, SARAF, KDELR2, AKT1S1, ALB, ZC3H11A,
SOX4, MIMS2, MAL2, PTMS, TRAP1, RAD23A, CRYAB, ATP6V0E1, UQCRC1, EIF2B1, TMEM141, TUFM, MBNL1, NDRG2, SRSF5, SRSF6, PLPP5, SRM, SF3B3, PIGT, PUF60, PTOV1, NHP2, AKAP1, GUK1,
ATP5MG, ARHGDIA, USH1C, ERBB3, AHNAK, NDUFS2, NDUFS5, NDUFS6, CYBC1, HINT1, EFHB, IFITM2, LIPG, COX7A2, MTHFD1, LINC01560, NARS1, GSPT1, TENT4A, CAPN10, GNAI2, GNAI3, PTPRF, PTPRA, LTBP4,
RAB11A, SERTAD4, TNFRSF1A, PDE9A, BBS1, AGL, PIK3CA, MAZ, ARF3, CD46, ARGLU1, ACTA1, CKM, PTP4A2, PA2G4, POLR2E, POLR2A, FAM234A, WASHC1, TMCO1, ACP2, VAT1, TACSTD2, SCYL2, CDK4,
PRKCA, ILK, TBL1XR1, OXR1, HSPB6, ADAR, SF3A1, TMEM9, CAPRIN1, TBX3, PRRT3, CREB3L4, TIMM13, MARS1, MYOG, SLC12A7, STK25, STK24, ATP5PB, PSME3, CLSTN1, TACR1, SERBP1, WIPF2, RBM42,
RBM47, ADI1, CS, CP, PPP1CC, PPP1CA, SOCS2, NGRN, HID1, COPA, SFPQ, PRKRIP1, PALLD, DAD1, NPIPB3, COX8A, SLC35A2, TNPO1, NCAPD3, TXNRD1, COASY, FBXO28, PCCB, CST3, ATP6V1G1,
GPX1, MRPS35, RTL8A, RTL8C, ALDH9A1, CCND1, TAF15, LAMA2, CCN1, MFSD1, SERPING1, LY6E, CYC1, SCAMP4, DSTN, GOLM1, RAB3B, PDCD6IP, HSPA9, SHROOM3, ZNF609, SEPHS2, VASP, SLC25A5, VDAC2,
F11R, SLC2A1, SF3B2, IK, STMN1, ELOVL5, DUSP1, TMEM106C, CNP, PDS5B, BZW1, TNNC1, SEC63, CD300LF, CAPN1, POMGNT1, TKFC, C1GALT1, FKBP8, PARVA, GRAMD1A, ARID1A, EIF4H, EIF4B, SND1,
BGN, APH1A, BTBD2, NFIC, CAVIN1
